GO term: 6-carboxytetrahydropterin synthase activity
Species: Escherichia coli K-12
Database: Gene Ontology annotations
Description: Catalysis of the reaction: 7,8-dihydroneopterin 3'-triphosphate + H2O = 6-carboxy-5,6,7,8-tetrahydropterin + triphosphate + acetaldehyde + 2 H+.
Identifier: GO:0070497
Synonyms: 6-carboxy-5,6,7,8-tetrahydropterin synthase activity
Parent terms: is a aldehyde-lyase activity
Aspect: molecular function
Evidence codes: IBA biological aspect of ancestor; IDA direct assay; IEA electronic annotation

Genes annotated directly (1):
- queD (6-carboxy-5,6,7,8-tetrahydropterin synthase): enables, IDA PMID:19231875; IEA; IBA
